# Proteins Involved in Systemic Lupus Erythematosus

Organism: Homo sapiens
Source: Enrichr library Elsevier Pathway Collection
Set type: genes taking part in a curated pathway
Resource: http://www.transgene.ru/disease-pathways/

Genes (72):
ACE, ADIPOQ, ANXA5, APOH, BCL2, C1QA, C4A, CCL2, CD1A, CD1D, CD28, CD4, CD40, CD40LG, CD86, CD8A, CORO1A, CR1, CRP, CSF1, CTLA4, DNASE1, ESR1, F2, F3,
FAS, FASLG, FCGR2A, FCGR2B, FCGR3A, GNRH1, HLA-DRB1, HLA-DRB3, HMGB1, ICAM1, ICOS, IFNA1, IFNAR1, IFNB1, IFNG, IL10, IL17A, IL18, IL1RN, IL2, IL4, IL6, IRF5, MBL2, MIF,
MMP9, m_Yaa, NGF, PDCD1, PIK3CG, PRL, PTGS2, SIGIRR, SPP1, STAT1, TGFB1, TLR4, TLR5, TLR7, TLR9, TNF, TNFRSF13B, TNFRSF13C, TNFRSF9, TNFSF10, TNFSF13B, TRIM21
